ERBB4 signaling pathway
Sus scrofa, Gene Ontology annotations

The series of molecular signals initiated by binding of a ligand to the tyrosine kinase receptor ERBB4 on the surface of a cell, and ending with the regulation of a downstream cellular process, e.g. transcription.

Identifier: GO:0038130
Synonyms: ERBB4 signalling pathway; HER4 signaling pathway; receptor tyrosine-protein kinase erbB-4 signaling pathway
Parent terms: is a ERBB signaling pathway
Child terms with annotated genes: ERBB2-ERBB4 signaling pathway (4); ERBB4-ERBB4 signaling pathway (3)
Aspect: biological process
Evidence codes: IBA biological aspect of ancestor; IEA electronic annotation

Genes annotated directly (2):
- ERBB4 (erb-b2 receptor tyrosine kinase 4): involved in, IEA
- NRG3 (neuregulin 3): involved in, IBA; IEA

Further genes annotated to more specific terms (4):
- EREG (epiregulin)
- ERBB2 (erb-b2 receptor tyrosine kinase 2)
- NRG4 (neuregulin 4)
- HBEGF (heparin binding EGF like growth factor)
